# vacuolar lumen

Organism: Gallus gallus
Source: Gene Ontology annotations
Aspect: cellular component
Evidence codes: IEA electronic annotation

The volume enclosed within the vacuolar membrane.

Genes annotated directly (1):
- CLN5 (ceroid-lipofuscinosis, neuronal 5): located in, IEA

Further genes annotated to more specific terms (15):
- PDGFRB (platelet derived growth factor receptor beta)
- MAN2B2 (mannosidase alpha class 2B member 2)
- EPDR1 (ependymin related 1)
- GAA (alpha glucosidase)
- PLD3 (phospholipase D family member 3)
- NSG1 (neuronal vesicle trafficking associated 1)
- SCARB2 (scavenger receptor class B member 2)
- SGSH (N-sulfoglucosamine sulfohydrolase)
- RNASET2 (ribonuclease T2)
- NAGLU (N-acetylglucosaminidase, alpha)
- FASLG (Fas ligand (TNF superfamily, member 6))
- LGMN (legumain)
- GUSB (glucuronidase beta)
- ACP2 (acid phosphatase 2, lysosomal)
- IDS (iduronate 2-sulfatase)

Identifier: GO:0005775
Parent terms: is a intracellular organelle lumen; part of vacuole
Child terms with annotated genes: lysosomal lumen (14); autolysosome lumen (1)
